# Encephalocraniocutaneous lipomatosis

Organism: Homo sapiens
Source: Enrichr library Rare Diseases AutoRIF ARCHS4 Predictions
Set type: genes associated with a disease
Resource: https://amp.pharm.mssm.edu/geneshot/

Genes (200):
SFPQ, UBFD1, CAMSAP2, SMAD4, DDX17, CHD4, ZMYM4, TRIM71, CTNND1, BAZ1B, CTNNA1, AFF4, GPC4, IGF2BP2, IGF2BP3, DYNC1H1, ZNF462, SEPTIN2, WNK1, LIFR, PTPRK, MAGI1, KIF1B, TENM3, ARHGAP21,
DPYSL3, ZNF704, TEAD1, EXOC6B, TOP2B, HNRNPU, HIP1, CBX1, G3BP2, TRIM24, YAP1, KDM5B, ZNF532, UBTD2, ADGRA3, IPO7, UBE2H, ITSN1, SALL1, ADGRL2, FZD7, CACHD1, PANK3, IPO5, SH3PXD2B,
ZMYM2, DCHS1, FMNL2, AGAP1, SMARCD1, ABL1, YES1, DBN1, TCF20, DCLK1, BCL9, NEO1, LRP6, GNB1, CLASP1, MTCL2, ARHGAP35, CLTC, NSD1, KDM3B, UBR5, ASCC3, CANX, PTAR1, KDM1A,
GTF2IP4, VANGL2, LGR4, YLPM1, ZNF664, NAV2, MYH10, FAM168B, MAP4K4, MED13, PIK3C2A, IGF2BP1, NSD2, SMARCC1, SEPTIN11, CDC42BPB, PODXL, SPIN1, BMPR2, DAG1, SPTAN1, CTNNB1, CKAP5, SEPTIN10, DOCK1,
STRN, EIF4G2, CAPRIN1, TNPO1, ENAH, PTPN13, WDFY3, NECTIN3, RCOR2, LRRN1, RALGAPB, WWC2, EP400, ACACA, KPNB1, TRIO, AMOTL1, RAI14, PTPN21, MYEF2, MIB1, PRRC2B, PTPN11, MED14, FRAS1,
ANKRD50, ZFYVE9, PTPRD, TM9SF3, DYNC1LI2, ROBO1, TJP1, SACS, SEMA6A, AP2B1, APP, SPAG9, QSER1, CASK, NCKAP1, SHROOM3, MLEC, NUCKS1, EIF4G3, EP300, KIRREL1, ARHGEF12, ZBTB12, PTPRS, SALL2,
TRRAP, NLGN2, LLGL1, SCRN1, SH3BP4, CNOT1, UBR4, LIN28A, ZNF423, TMEFF1, ADAMTS7, TEAD2, RBFOX2, USP22, ARHGAP5, PLEKHA8, PRKDC, SELENON, EIF3A, MACF1, HUWE1, FAM168A, EFNB2, AFDN, HNRNPA3,
GOLM1, MEGF8, FUBP3, ANKRD17, PRKCI, KIF5B, TNRC6A, SPRED1, XPO1, PTK2, DST, LAMC1, RC3H2, GTF2I, TRIP12, TAOK1, CEP170, AUTS2, PTPRG, PAFAH1B1, QKI, GSK3B, GLI2, MPDZ, SPTBN1
